# molybdate ion transmembrane transporter activity

Organism: Escherichia coli K-12
Source: Gene Ontology annotations
Aspect: molecular function
Evidence codes: EXP inferred from experiment; IBA biological aspect of ancestor; IEA electronic annotation

Enables the transfer of molybdate (MoO4 2-) ions from one side of a membrane to the other. Molybdate is the bivalent anion derived from molybdic acid.

Genes annotated directly (2):
- modB (molybdate ABC transporter membrane subunit): enables, EXP PMID:7665460; IEA; IBA
- modC (molybdate ABC transporter ATP binding subunit): enables, EXP PMID:7665460; IEA

Further genes annotated to more specific terms (1):
modA

Identifier: GO:0015098
Synonyms: molybdate transporter activity
Parent terms: is a transmembrane transporter activity
Child terms with annotated genes: ABC-type molybdate transporter activity (2)
